Organism: Mus musculus
Source: Gene Ontology annotations
Aspect: biological process
Evidence codes: IDA direct assay; IEA electronic annotation; IMP mutant phenotype; ISO sequence orthology; ISS sequence or structural similarity

Genes annotated directly (6):
- Slc11a1 (solute carrier family 11 (proton-coupled divalent metal ion transporters), member 1): involved in, IEA; ISO
- Slc39a14 (solute carrier family 39 (zinc transporter), member 14): involved in, IEA
- Slc39a8 (solute carrier family 39 (metal ion transporter), member 8): acts upstream of or within, IDA PMID:15722412 | involved in, IDA PMID:16638970; IDA PMID:18037372; IMP PMID:30015240; ISO; 1 more
- Slc39a2 (solute carrier family 39 (zinc transporter), member 2): involved in, ISS; IEA; ISO
- Slc30a1 (solute carrier family 30 (zinc transporter), member 1): involved in, ISO; IEA
- Slc11a2 (solute carrier family 11 (proton-coupled divalent metal ion transporters), member 2): involved in, ISS; IEA; ISO

GO term: cadmium ion transmembrane transport
A process in which a cadmium ion is transported from one side of a membrane to the other by means of some agent such as a transporter or pore.
Identifier: GO:0070574
Synonyms: cadmium ion membrane transport; transmembrane cadmium transport
Parent terms: is a cadmium ion transport; is a monoatomic cation transmembrane transport
